# ZNF277 (zinc finger protein 277)

Organism: Homo sapiens
Source: ChEA3 tissue library, circulatory
Content: genes co-expressed with the factor in samples of this tissue

Co-expressed genes (300):
RP4-777O23.3, TMF1, OFD1, WDR48, ZNF143, RSBN1L, KRIT1, CRBN, ZNF81, RP11-144C15.1, YWHAEP7, ZNF14, CEP162, COX7CP1, STON1-GTF2A1L, ZNF80, STXBP3, SHOC2, CYLC2, ZNF701, PPIL4, AL138479.3, RP11-290D2.5, TM2D3, SYF2,
SMPD4P1, GCC2, RP11-254B13.4, RP11-290L7.5, CCT6A3P, USP3, HNRNPA1P68, OR10V3P, ZNF101P2, CTD-2651B20.5, ABCG5, SIAH1, RP11-206L10.8, TOPORS, RP11-74E24.2, RP11-178C3.6, SMIM18, PAXBP1, RP11-98L12.2, CSPP1, CATSPERB, CDC40, CTLA4, MIA2, TLE4,
MORN3, RP11-718B12.5, CCT4P2, AMZ2P2, CASP16P, EEF1A1P39, ZNF461, MIER3, IGDCC3, RP11-466F5.3, CDKN1B, ATP2B1, RP11-162A23.5, FAM133B, DYNLL1P6, MYO1G, ZNF148, ANKAR, FPR2, NSRP1P1, TRIM60, ALG10, RP11-829H16.5, ZNF257, SERTAD4BP,
RP11-767N6.2, S100A8, HSPE1P18, ZNF8-ERVK3-1, AK7, RPL23AP58, HMGB1P22, RPL23AP35, PROX2, TSPAN32, XX-CR54.1, ACBD5, CYP2F1, LCT, MIER1, FMO4, RPL21P136, MRPL37P1, RPL35P3, ZNF304, TRAJ53, TBCAP3, DDX10P1, FRG1KP, CFAP96,
RP11-9G10.1, AC011816.1, HNRNPA1P3, RP11-187E13.3, HIF1AP1, RP4-612B18.3, TRGVB, RP11-294O2.1, DMRT1, CCL19, CRIP1P2, CD1C, CLECL1, RBM5, IPMKP1, CTC-559E9.6, RP11-454H13.1, ATP13A5, ELOCP32, RP11-537I16.2, PTPN6, UGT2B15, TRAJ26, RP11-439K3.4, RP11-161H23.8,
CCNT2P1, ALK, AC010150.1, SLC38A9, TRAF6P1, AL353898.1, TRBV14, TRAV26-1, AC090154.1, SUMO1P1, PINLYP, RP3-437C15.1, IL27, RPL30P1, AC087651.2, KB-1410C5.4, OFD1P13Y, CXorf65, OR5K2, CH17-262O2.2, H2BW1, AL355480.3, RP11-502F1.2, RP11-446E24.4, RP11-640N20.1,
FAAH2, HPCAL4, RP11-112N19.1, RAD1P2, AC254995.1, SLC52A1, ATG12, USP9YP3, RP11-344N17.11, KMT2E, UBE2L4, TRAV13-1, RP3-403A15.1, RP11-490K7.4, RP11-478C6.4, PAX3, EIF1P4, RP11-307O1.1, CYCSP55, OTOG, APOOP5, RP11-330L19.2, CELA2A, RP4-539M6.18, HPGDS,
RP11-164N20.2, TMPRSS11BNL, PABPC1P5, LYLDT1, CRIP1P4, TRGV3, LIPN, MCMDC2, RP3-323K23.3, CCL15, AC073551.1, SNRPGP1, TRAV12-3, RP11-328L11.1, RP11-511B7.1, RP11-122C5.2, TRGV2, OR10AE3P, ARL13B, CTD-2017D15.1, XXBAC-BCX105G6.12, AF277315.13, TNFRSF18, RFPL2, NIPA2P2,
OR8S1, FCER1A, SLC6A11, BNIP2, ZNF181, RP11-356M17.1, PGGT1B, RPL38P4, CTC-498M16.3, SEPTIN7P3, CLEC4A, PABPC1P3, KRASP1, CD7, RPL5P20, TRGV10, FGFR1OP2, EIF5P1, ENPP7P8, AF165138.7, RGS13, RPL7AP12, RPS29P13, RP5-1053E7.2, OR1J1,
CTSG, ARL4AP1, FXYD7, RP13-483F6.2, CTC-463N11.1, RP11-262M14.2, CTD-3141N22.1, RP11-496H1.1, RP11-108B14.4, HSBP1P2, RP11-666A8.11, ABHD17AP3, MYL11, ZDHHC4P1, TMEM210, MRPL42P4, FLACC1, ZBTB1, CTB-88F18.3, QRSL1P3, RP11-249C24.12, IMMP1L, DSG3, SH2D1A, ARSF,
NDUFB4P9, RP11-753C18.8, LPAL2, PDCD1, RP11-104C4.6, AC208162.1, AC225828.1, AC254847.1, RP11-417B4.3, ZDBF2, RP11-402J7.2, EIF1P5, FAM209B, RPL29P25, RP11-497K15.1, ARID4B, MICOS10P2, RP11-216N21.1, AC005086.1, AC006445.6, RP11-402K9.1, RPL21P40, RFX4, AC006445.7, RP11-270C12.3,
RP11-504P24.5, PRR13P5, RYKP1, RPL17P49, FGF21, CYCSP46, H2BW2, NPM1P22, GPR171, AIPL1, CRYZL1, NPAP1P3, CEP57, RP11-77K12.7, RPL21P107, RPS3AP1, NPIPA3, HSD17B7P2, RP11-569A2.2, IPO7P1, RP11-25H11.1, AKR1C7P, DOCK2, ZNF165, RP11-77O7.1
